Organism: Homo sapiens
Source: Harmonizome dataset KEGG Pathways
Set type: pathway
Association: protein-pathway associations from curated pathways
Measurement: association by literature curation

Genes (22):
- PKLR (pyruvate kinase L/R)
- ALDOB (aldolase, fructose-bisphosphate B)
- ALDOC (aldolase, fructose-bisphosphate C)
- FBP1 (fructose-bisphosphatase 1)
- RPIA (ribose 5-phosphate isomerase A)
- MDH2 (malate dehydrogenase 2)
- FBP2 (fructose-bisphosphatase 2)
- GOT2 (glutamic-oxaloacetic transaminase 2)
- PGK1 (phosphoglycerate kinase 1)
- RPE (ribulose-5-phosphate-3-epimerase)
- TKTL1 (transketolase like 1)
- TPI1 (triosephosphate isomerase 1)
- GPT2 (glutamic--pyruvic transaminase 2)
- TKTL2 (transketolase like 2)
- PGK2 (phosphoglycerate kinase 2)
- ME3 (malic enzyme 3)
- GOT1 (glutamic-oxaloacetic transaminase 1)
- ME1 (malic enzyme 1)
- ALDOA (aldolase, fructose-bisphosphate A)
- TKT (transketolase)
- MDH1 (malate dehydrogenase 1)
- GPT (glutamic--pyruvic transaminase)

Gene set: carbon fixation
A metabolic process in which carbon (usually derived from carbon dioxide) is incorporated into organic compounds (usually carbohydrates). (Gene Ontology, GO_0015977)
